Organism: Homo sapiens
Source: Harmonizome dataset DISEASES Curated Gene-Disease Association Evidence Scores 2025
Set type: disease
Association: gene-disease associations by integrating evidence from manual literature curation
Measurement: association by literature curation

Genes (86):
BMP7, HCCS, FREM2, FREM1, RAX, ZEB2, ACTG1, KMT2D, FNBP4, PAX2, PAX6, PQBP1, BMP4, CHD7, ATOH7, SHH, NAA10, CRIM1, CC2D2A, DPYD, PDE6D, SOX2, SIX6, SEMA3E, MFRP,
GDF3, GDF6, KAT6B, TBC1D32, ZIC2, CLDN19, C12orf57, MAF, VSX2, SIX3, GJA1, FOXL2, SMOC1, PIGL, TBX22, FRAS1, TMEM98, YAP1, TCOF1, FADD, BCOR, MAB21L2, ERCC1, ERCC5, TMEM67,
RARB, SALL4, FAM111A, LRP2, ABCB6, PTCH1, RAB3GAP2, RAB3GAP1, SRD5A3, IGBP1, HMGB3, STRA6, CRYBA4, SALL1, SALL2, CRYBB2, OTX2, ALDH1A3, RBP4, POLR1C, POLR1D, DHX38, TENM3, CRYAA, SCLT1,
GRIP1, PORCN, RPGRIP1L, TFAP2A, VAX1, PRSS56, FZD5, TBC1D20, ACTB, TMX3, HMX1

Gene set: Coloboma
An eye disease characterized by missing pieces of tissue in structures that form the eye, such as the iris, retina, choroid or optic disc. (Human Disease Ontology, DOID_12270)
